Organism: Rattus norvegicus
Source: miEAA, Cellular miRNAome Highly expressed mature

microRNAs (8):
- rno-let-7c-5p
- rno-let-7f-5p
- rno-let-7g-5p
- rno-let-7i-5p
- rno-miR-10a-5p
- rno-miR-10b-5p
- rno-miR-146a-5p
- rno-miR-148a-3p

microRNA set: Highly expressed in Plasma cell
